# PMC9942993-pone.0281645.s002.xlsx-AR-as Adaptive As lost-ENSEMBL AR

Organism: Homo sapiens
Source: Enrichr library Rummagene transcription factors
Set type: gene sets mined from supplementary tables of open-access papers
Resource: https://rummagene.com/

Genes (46):
- A1CF (APOBEC1 complementation factor)
- BNIP5 (BCL2 interacting protein 5)
- CPNE9 (copine family member 9)
- CRISPLD1 (cysteine rich secretory protein LCCL domain containing 1)
- GAS2L2 (growth arrest specific 2 like 2)
- GPR149 (G protein-coupled receptor 149)
- GPX2 (glutathione peroxidase 2)
- GREM2 (gremlin 2, DAN family BMP antagonist)
- HABP2 (hyaluronan binding protein 2)
- ID3 (inhibitor of DNA binding 3)
- IFITM2 (interferon induced transmembrane protein 2)
- IFITM3 (interferon induced transmembrane protein 3)
- IL2RG (interleukin 2 receptor subunit gamma)
- INSM2 (INSM transcriptional repressor 2)
- JAK3 (Janus kinase 3)
- MARCHF11 (membrane associated ring-CH-type finger 11)
- MATN2 (matrilin 2)
- MLIP (muscular LMNA interacting protein)
- NR1H4 (nuclear receptor subfamily 1 group H member 4)
- P4HA3 (prolyl 4-hydroxylase subunit alpha 3)
- PEX11G (peroxisomal biogenesis factor 11 gamma)
- PGM5 (phosphoglucomutase 5)
- PIGR (polymeric immunoglobulin receptor)
- PLIN1 (perilipin 1)
- POF1B (POF1B actin binding protein)
- PRSS1 (serine protease 1)
- PRSS2 (serine protease 2)
- PRSS3 (serine protease 3)
- PRSS3P2 (PRSS3 pseudogene 2)
- RIIAD1 (regulatory subunit of type II PKA R-subunit domain containing 1)
- S100A14 (S100 calcium binding protein A14)
- SOX2 (SRY-box transcription factor 2)
- SPINK1 (serine peptidase inhibitor Kazal type 1)
- SYNGR3 (synaptogyrin 3)
- TBC1D1 (TBC1 domain family member 1)
- TMEM158 (transmembrane protein 158)
- TNNT1 (troponin T1, slow skeletal type)
- UGT2B10 (UDP glucuronosyltransferase family 2 member B10)
- UGT2B11 (UDP glucuronosyltransferase family 2 member B11)
- UGT2B15 (UDP glucuronosyltransferase family 2 member B15)
- UGT2B17 (UDP glucuronosyltransferase family 2 member B17)
- UGT2B28 (UDP glucuronosyltransferase family 2 member B28)
- UGT2B4 (UDP glucuronosyltransferase family 2 member B4)
- UGT2B7 (UDP glucuronosyltransferase family 2 member B7)
- UPK3A (uroplakin 3A)
- WNT11 (Wnt family member 11)

Study: PMC9942993
